Organism: Homo sapiens
Source: Harmonizome dataset GO Biological Process Annotations
Set type: biological process
Association: gene-biological process associations from curated gene annotations
Measurement: association by literature curation

Genes (11):
GLRA1, GLRB, GRIN2A, GRIN2B, GRIN2D, MECP2, NPAS1, NPAS3, PENK, PRKN, SLITRK6

Set: startle response
An action or movement due to the application of a sudden unexpected stimulus. (Gene Ontology, GO_0001964)
Link: http://amigo.geneontology.org/amigo/term/GO:0001964
